microRNA set: GBA
Species: Homo sapiens
Database: miEAA, NPInter mature

microRNAs (12):
hsa-miR-127-3p, hsa-miR-27a-3p, hsa-miR-3153, hsa-miR-3174, hsa-miR-331-3p, hsa-miR-4292, hsa-miR-495-3p, hsa-miR-542-3p, hsa-miR-5688, hsa-miR-593-3p, hsa-miR-637, hsa-miR-877-3p
